Organism: Rattus norvegicus
Source: miRDB v6.0
Method: targets predicted by MirTarget, scored from 50 to 100; a score above 80 is most likely real

Predicted targets, score 80 to 90 (39):
- Adcyap1 (adenylate cyclase activating polypeptide 1)
- Aicda (activation-induced cytidine deaminase)
- Aox3 (aldehyde oxidase 3)
- Arf4 (ARF GTPase 4)
- Atl2 (atlastin GTPase 2)
- C2h1orf52 (similar to human chromosome 1 open reading frame 52)
- Cachd1 (cache domain containing 1)
- Camta1 (calmodulin binding transcription activator 1)
- Cckbr (cholecystokinin B receptor)
- Chd1 (chromodomain helicase DNA binding protein 1)
- Cks1b (CDC28 protein kinase regulatory subunit 1B)
- Cox15 (cytochrome c oxidase assembly factor COX15)
- Dgkb (diacylglycerol kinase, beta)
- Dram2 (DNA damage regulated autophagy modulator 2)
- Dspp (dentin sialophosphoprotein)
- Eif4e3 (eukaryotic translation initiation factor 4E family member 3)
- Epc1 (enhancer of polycomb 1)
- Fbxo9 (f-box protein 9)
- Foxc1 (forkhead box C1)
- Jun (Jun proto-oncogene, AP-1 transcription factor subunit)
- Krr1 (KRR1 small subunit processome component)
- Myef2 (myelin expression factor 2)
- Nol4 (nucleolar protein 4)
- Pcsk1 (proprotein convertase subtilisin/kexin type 1)
- Pdp2 (pyruvate dehydrogenase phosphatase catalytic subunit 2)
- Pds5b (PDS5 cohesin associated factor B)
- Pkp1 (plakophilin 1)
- Prss35 (serine protease 35)
- Pxk (PX domain containing serine/threonine kinase like)
- Riok3 (RIO kinase 3)
- Slc2a13 (solute carrier family 2 member 13)
- Sptssb (serine palmitoyltransferase, small subunit B)
- Tat (tyrosine aminotransferase)
- Tfam (transcription factor A, mitochondrial)
- Tmem200c (transmembrane protein 200C)
- Ubap1 (ubiquitin-associated protein 1)
- Vkorc1l1 (vitamin K epoxide reductase complex subunit 1L1)
- Yipf4 (Yip1 domain family, member 4)
- Zfp423 (zinc finger protein 423)

Predicted targets, score 90 to 100 (16):
Gask1b Irf4 Kif1c Mylk Nadk2 Nexmif Nfil3 Nudcd1 Pex12 Plp1 Rabgef1 Slc30a7 Srsf2 Steap2 Thumpd1 Trim10

microRNA: rno-miR-501-5p
